Transcription factor: STAT5B (signal transducer and activator of transcription 5B)
Organism: Homo sapiens
Source: TFLink, small- and large-scale evidence (part 4 of 4)

Targets, continued:
SLC20A2, SLC22A10, SLC22A11, SLC22A15, SLC22A17, SLC22A2, SLC22A23, SLC22A4, SLC22A5, SLC22A7, SLC23A1, SLC24A1, SLC24A3, SLC24A4, SLC25A1, SLC25A10, SLC25A11, SLC25A12, SLC25A13, SLC25A14, SLC25A15, SLC25A16, SLC25A17, SLC25A19, SLC25A20,
SLC25A22, SLC25A23, SLC25A24, SLC25A25, SLC25A26, SLC25A27, SLC25A28, SLC25A29, SLC25A3, SLC25A30, SLC25A32, SLC25A33, SLC25A34, SLC25A35, SLC25A36, SLC25A37, SLC25A38, SLC25A39, SLC25A4, SLC25A40, SLC25A42, SLC25A44, SLC25A45, SLC25A46, SLC25A47,
SLC25A48, SLC25A5, SLC25A51, SLC25A53, SLC25A6, SLC26A10P, SLC26A11, SLC26A2, SLC26A3, SLC26A4, SLC26A5, SLC26A6, SLC27A1, SLC27A2, SLC27A3, SLC27A4, SLC27A5, SLC29A1, SLC29A2, SLC29A3, SLC2A1, SLC2A11, SLC2A13, SLC2A2, SLC2A3,
SLC2A4, SLC2A4RG, SLC2A5, SLC2A6, SLC2A8, SLC2A9, SLC30A1, SLC30A2, SLC30A3, SLC30A4, SLC30A5, SLC30A6, SLC30A7, SLC30A9, SLC31A1, SLC31A2, SLC33A1, SLC33A2, SLC34A1, SLC34A3, SLC35A1, SLC35A2, SLC35A3, SLC35A4, SLC35A5,
SLC35B1, SLC35B2, SLC35B3, SLC35B4, SLC35C1, SLC35D1, SLC35D2, SLC35D3, SLC35D4, SLC35E1, SLC35E2A, SLC35E2B, SLC35E3, SLC35E4, SLC35F1, SLC35F2, SLC35F3, SLC35F5, SLC35F6, SLC35G1, SLC35G2, SLC35H1, SLC36A1, SLC36A3, SLC36A4,
SLC37A1, SLC37A2, SLC37A3, SLC38A1, SLC38A10, SLC38A11, SLC38A12, SLC38A2, SLC38A3, SLC38A5, SLC38A6, SLC38A7, SLC38A9, SLC39A1, SLC39A10, SLC39A11, SLC39A13, SLC39A14, SLC39A3, SLC39A6, SLC39A7, SLC39A8, SLC39A9, SLC3A2, SLC40A1,
SLC41A1, SLC41A2, SLC41A3, SLC43A1, SLC43A2, SLC43A3, SLC44A1, SLC44A2, SLC44A3, SLC45A1, SLC45A3, SLC45A4, SLC46A1, SLC46A2, SLC46A3, SLC47A1, SLC47A2, SLC48A1, SLC49A3, SLC49A4, SLC4A1, SLC4A10, SLC4A11, SLC4A1AP, SLC4A2,
SLC4A4, SLC4A5, SLC4A7, SLC4A8, SLC50A1, SLC52A2, SLC52A3, SLC5A2, SLC5A3, SLC5A5, SLC5A6, SLC5A9, SLC60A1, SLC60A2, SLC61A1, SLC66A1, SLC66A1LP, SLC66A2, SLC66A3, SLC67A1, SLC67A1-AS, SLC67A2, SLC68A1, SLC6A12, SLC6A13,
SLC6A15, SLC6A16, SLC6A17, SLC6A2, SLC6A20, SLC6A4, SLC6A5, SLC6A6, SLC6A9, SLC71A1, SLC71A2, SLC71A3P, SLC75A1, SLC7A1, SLC7A5, SLC7A6, SLC7A6OS, SLC7A7, SLC7A9, SLC8A2, SLC8A3, SLC8B1, SLC9A1, SLC9A4, SLC9A5,
SLC9A6, SLC9A7, SLC9A8, SLC9A9, SLC9B1, SLC9B2, SLC9C1, SLC9C2, SLC9D1, SLCO2A1, SLCO2B1, SLCO3A1, SLCO4A1, SLCO4C1, SLCO5A1, SLF1, SLF2, SLFN11, SLFN12, SLFN12L, SLFN13, SLFN5, SLFNL1, SLIRP, SLIRP-OT1,
SLIT1, SLIT2, SLIT3, SLITRK5, SLITRK6, SLK, SLMAP, SLTM, SLU7, SLX4, SLX4IP, SLX9, SMAD1, SMAD2, SMAD3, SMAD4, SMAD5, SMAD6, SMAD7, SMAGP, SMAP1, SMAP2, SMARCA1, SMARCA2, SMARCA4,
SMARCA5, SMARCAD1, SMARCAL1, SMARCB1, SMARCC1, SMARCC2, SMARCD1, SMARCD2, SMARCD3, SMARCE1, SMC1A, SMC1B, SMC2, SMC3, SMC4, SMC5, SMC6, SMCHD1, SMCO4, SMCR8, SMDT1, SMG1, SMG5, SMG6, SMG7,
SMG8, SMG9, SMIM1, SMIM10L1, SMIM10L2A, SMIM10L2B, SMIM12, SMIM13, SMIM14, SMIM15, SMIM19, SMIM20, SMIM26, SMIM29, SMIM30, SMIM32, SMIM33, SMIM35, SMIM43, SMIM5, SMIM7, SMIM8, SMKR1, SMNDC1, SMOC1,
SMOC2, SMOX, SMPD1, SMPD2, SMPD3, SMPD4, SMR3A, SMS, SMTN, SMTNL2, SMU1, SMUG1, SMURF1, SMURF2, SMYD2, SMYD3, SMYD4, SMYD5, SNAI1, SNAI2, SNAI3, SNAP23, SNAP25, SNAP29, SNAP47,
SNAPC1, SNAPC2, SNAPC3, SNAPC4, SNAPC5, SNAPIN, SNCA, SNCAIP, SNCB, SND1, SNED1, SNF8, SNIP1, SNN, SNORC, SNPH, SNRK, SNRNP200, SNRNP25, SNRNP27, SNRNP35, SNRNP40, SNRNP48, SNRNP70, SNRPA,
SNRPA1, SNRPB, SNRPB2, SNRPC, SNRPD1, SNRPD2, SNRPD3, SNRPE, SNRPF, SNRPG, SNTA1, SNTB1, SNTB2, SNTG1, SNTG2, SNU13, SNUPN, SNW1, SNX1, SNX10, SNX11, SNX12, SNX13, SNX14, SNX15,
SNX16, SNX17, SNX18, SNX19, SNX2, SNX20, SNX21, SNX22, SNX24, SNX25, SNX27, SNX29, SNX3, SNX30, SNX31, SNX32, SNX33, SNX4, SNX5, SNX6, SNX7, SNX8, SNX9, SOAT1, SOAT2,
SOBP, SOCS1, SOCS2, SOCS3, SOCS4, SOCS5, SOCS7, SOD1, SOD2, SON, SORBS1, SORBS3, SORCS3, SORD, SORL1, SORT1, SOS1, SOS2, SOSTDC1, SOWAHA, SOWAHB, SOWAHC, SOWAHD, SOX1, SOX12,
SOX13, SOX14, SOX21, SOX30, SOX5, SOX6, SOX7, SOX8, SOX9, SP1, SP100, SP110, SP140, SP140L, SP2, SP3, SP4, SP5, SP6, SP7, SP9, SPA17, SPACA5, SPACA6, SPACA9,
SPACDR, SPAG1, SPAG16, SPAG17, SPAG4, SPAG5, SPAG6, SPAG7, SPAG8, SPAG9, SPART, SPAST, SPATA1, SPATA13, SPATA17, SPATA18, SPATA2, SPATA20, SPATA22, SPATA24, SPATA2L, SPATA32, SPATA33, SPATA4, SPATA6,
SPATA6L, SPATA7, SPATC1, SPATC1L, SPATS2, SPC24, SPC25, SPCS1, SPCS2, SPCS3, SPDL1, SPDYA, SPDYE4, SPECC1, SPECC1L, SPEF2, SPEG, SPEN, SPESP1, SPG11, SPG21, SPG7, SPHK1, SPHK2, SPIB,
SPICE1, SPIDR, SPIN1, SPIN2B, SPIN3, SPIN4, SPINDOC, SPINK2, SPINT1, SPINT2, SPIRE1, SPIRE2, SPMAP2L, SPMIP1, SPMIP2, SPMIP4, SPMIP8, SPN, SPNS1, SPNS3, SPOCD1, SPOCK1, SPOCK2, SPOCK3, SPON1,
SPON2, SPOP, SPOPL, SPOUT1, SPP1, SPPL2A, SPPL2B, SPPL3, SPR, SPRED1, SPRED2, SPRED3, SPRING, SPRTN, SPRY1, SPRY3, SPRY4, SPRYD3, SPRYD4, SPRYD7, SPSB1, SPSB2, SPSB3, SPSB4, SPTAN1,
SPTB, SPTBN1, SPTBN2, SPTBN4, SPTBN5, SPTLC1, SPTLC2, SPTLC3, SPTSSA, SPTSSB, SPTY2D1, SPX, SQLE, SQOR, SQSTM1, SRA1, SRBD1, SRC, SRCAP, SRCIN1, SRD5A1, SRD5A3, SREBF1, SREBF2, SREK1,
SREK1IP1, SRFBP1, SRGAP1, SRGAP2, SRGAP3, SRGN, SRI, SRL, SRM, SRP14, SRP19, SRP54, SRP68, SRP72, SRP9, SRPK1, SRPK2, SRPK3, SRPRA, SRPRB, SRR, SRRD, SRRM1, SRRM2, SRRM3,
SRRM5, SRRT, SRSF1, SRSF10, SRSF11, SRSF12, SRSF2, SRSF3, SRSF4, SRSF5, SRSF6, SRSF7, SRSF8, SRSF9, SRXN1, SS18, SS18L1, SS18L2, SSB, SSBP1, SSBP2, SSBP3, SSBP4, SSC4D, SSH1,
SSH2, SSH3, SSNA1, SSR1, SSR2, SSR3, SSR4, SSRP1, SSTR1, SSTR5, SSU72, SSUH2, SSX2IP, SSX5, ST13, ST14, ST20, ST3GAL1, ST3GAL2, ST3GAL3, ST3GAL4, ST3GAL5, ST3GAL6, ST6GAL1, ST6GALNAC2,
ST6GALNAC4, ST6GALNAC6, ST7, ST7L, ST8SIA1, ST8SIA2, ST8SIA3, ST8SIA4, ST8SIA5, ST8SIA6, STAC, STAC2, STAG1, STAG2, STAG3, STAM, STAM2, STAMBP, STAMBPL1, STAP1, STAP2, STAR, STARD10, STARD13, STARD3,
STARD3NL, STARD4, STARD5, STARD6, STARD7, STARD8, STARD9, STAT1, STAT2, STAT3, STAT4, STAT5A, STAT5B, STAT6, STAU1, STAU2, STBD1, STEAP1, STEAP1B, STEAP3, STEEP1, STIL, STIM1, STIM2, STIMATE,
STIMATE-MUSTN1, STING1, STIP1, STK10, STK11, STK11IP, STK16, STK17A, STK17B, STK24, STK25, STK26, STK3, STK32A, STK32B, STK32C, STK33, STK35, STK36, STK38, STK38L, STK39, STK4, STK40, STKLD1,
STMN1, STMN2, STMN3, STMND1, STMP1, STN1, STOM, STOML1, STOML2, STON1, STON2, STOX1, STPG1, STPG2, STPG4, STRADA, STRADB, STRAP, STRBP, STRIP1, STRIP2, STRN, STRN3, STRN4, STS,
STT3A, STT3B, STUB1, STUM, STX10, STX11, STX12, STX16, STX16-NPEPL1, STX17, STX18, STX1B, STX2, STX3, STX4, STX5, STX6, STX7, STX8, STXBP1, STXBP2, STXBP3, STXBP4, STXBP5, STXBP6,
STYK1, STYX, STYXL1, SUB1, SUCLA2, SUCLG1, SUCLG2, SUCNR1, SUCO, SUDS3, SUFU, SUGCT, SUGP1, SUGP2, SUGT1, SULF2, SULT1A1, SULT1A2, SULT1B1, SULT1C2, SULT2A1, SULT6B1, SUMF1, SUMF2, SUMO1,
SUMO2, SUMO3, SUN1, SUN2, SUOX, SUPT16H, SUPT20H, SUPT3H, SUPT4H1, SUPT5H, SUPT6H, SUPT7L, SUPV3L1, SURF1, SURF2, SURF4, SURF6, SUSD1, SUSD2, SUSD3, SUSD4, SUSD6, SUV39H1, SUV39H2, SUZ12,
SV2A, SV2B, SV2C, SVBP, SVIL, SVIP, SVOPL, SWAP70, SWI5, SWSAP1, SWT1, SYAP1, SYBU, SYCE1L, SYCE2, SYCE3, SYCP1, SYCP2, SYDE2, SYF2, SYK, SYMPK, SYN1, SYNC, SYNCRIP,
SYNDIG1, SYNDIG1L, SYNE1, SYNE2, SYNGAP1, SYNGR1, SYNGR2, SYNGR3, SYNGR4, SYNJ1, SYNJ2, SYNJ2BP, SYNJ2BP-COX16, SYNPO, SYNPO2, SYNPO2L, SYNPR, SYNRG, SYP, SYPL1, SYPL2, SYS1, SYS1-DBNDD2, SYSRN, SYT1,
SYT10, SYT11, SYT12, SYT14, SYT2, SYT3, SYT4, SYT5, SYT6, SYT7, SYT8, SYTL1, SYTL2, SYTL3, SYVN1, SZRD1, SZT2, TAB1, TAB2, TAB3, TAC1, TACC1, TACC2, TACC3, TACO1,
TACR2, TADA1, TADA2B, TADA3, TAF1, TAF10, TAF11, TAF12, TAF13, TAF15, TAF1A, TAF1B, TAF1C, TAF1D, TAF2, TAF3, TAF4, TAF4B, TAF5, TAF5L, TAF6, TAF6L, TAF7, TAF8, TAF9,
TAF9B, TAFA2, TAFA4, TAFAZZIN, TAGAP, TAGLN, TAGLN2, TAL1, TALDO1, TAMALIN, TAMM41, TANC1, TANC2, TANGO2, TANGO6, TANK, TAOK1, TAOK2, TAOK3, TAP1, TAP2, TAPBP, TAPBPL, TAPT1, TARBP1,
TARBP2, TARDBP, TARS1, TARS2, TARS3, TAS1R1, TAS2R13, TAS2R14, TASL, TASOR, TASOR2, TASP1, TATDN1, TATDN2, TATDN3, TAX1BP1, TAX1BP3, TBATA, TBC1D1, TBC1D10A, TBC1D10B, TBC1D10C, TBC1D12, TBC1D13, TBC1D14,
TBC1D15, TBC1D16, TBC1D17, TBC1D19, TBC1D2, TBC1D20, TBC1D21, TBC1D22A, TBC1D22B, TBC1D23, TBC1D24, TBC1D25, TBC1D2B, TBC1D30, TBC1D31, TBC1D32, TBC1D4, TBC1D5, TBC1D7, TBC1D8, TBC1D9, TBC1D9B, TBCA, TBCB, TBCC,
TBCCD1, TBCD, TBCE, TBCEL, TBCK, TBK1, TBKBP1, TBL1X, TBL1XR1, TBL2, TBL3, TBP, TBPL1, TBR1, TBX1, TBX18, TBX19, TBX2, TBX20, TBX21, TBX3, TBX4, TBX6, TBXAS1, TBXT,
TC2N, TCAF1, TCAIM, TCEA1, TCEA2, TCEAL4, TCEANC, TCEANC2, TCERG1, TCERG1L, TCF12, TCF15, TCF19, TCF24, TCF25, TCF3, TCF4, TCF7, TCF7L1, TCF7L2, TCFL5, TCHP, TCIRG1, TCL1B, TCN2,
TCOF1, TCP1, TCP11, TCP11L1, TCP11L2, TCTA, TCTN1, TCTN2, TCTN3, TDG, TDP1, TDP2, TDRD1, TDRD10, TDRD12, TDRD3, TDRD7, TDRKH, TEAD1, TEAD3, TEC, TECPR1, TECPR2, TECR, TECRL,
TEDC1, TEDC2, TEF, TEFM, TEKT1, TEKTIP1, TELO2, TEN1, TENM2, TENM3, TENM4, TENT2, TENT4A, TENT4B, TENT5A, TENT5B, TENT5C, TEP1, TEPSIN, TERB1, TERF1, TERF2, TERF2IP, TERT, TES,
TESC, TESK1, TESK2, TESMIN, TESPA1, TET1, TET2, TET3, TEX10, TEX12, TEX13D, TEX14, TEX2, TEX22, TEX261, TEX264, TEX28, TEX30, TEX38, TEX46, TEX48, TEX53, TEX56P, TEX9, TFAM,
TFAP2A, TFAP2C, TFAP2E, TFAP4, TFB1M, TFB2M, TFCP2, TFCP2L1, TFDP1, TFDP2, TFE3, TFEB, TFEC, TFG, TFIP11, TFPI2, TFPT, TFR2, TFRC, TG, TGDS, TGFA, TGFB1, TGFB1I1, TGFB2,
TGFB3, TGFBR1, TGFBR2, TGFBR3, TGFBR3L, TGFBRAP1, TGIF1, TGIF2, TGIF2-RAB5IF, TGM2, TGM5, TGM6, TGOLN2, TGS1, THADA, THAP1, THAP10, THAP11, THAP12, THAP2, THAP3, THAP4, THAP5, THAP6, THAP7,
THAP8, THAP9, THBD, THBS1, THBS3, THBS4, THEM4, THEM6, THEMIS, THEMIS2, THG1L, THNSL1, THNSL2, THOC1, THOC2, THOC3, THOC5, THOC6, THOC7, THOP1, THPO, THRA, THRAP3, THSD7A, THSD8,
THTPA, THUMPD1, THUMPD2, THUMPD3, THYN1, TIA1, TIAL1, TIAM1, TIAM2, TICAM1, TICAM2, TICRR, TIFA, TIGAR, TIGD1, TIGD2, TIGD3, TIGD4, TIGD5, TIGD6, TIGD7, TIGIT, TIMCC, TIMELESS, TIMM10,
TIMM10B, TIMM13, TIMM17A, TIMM17B, TIMM21, TIMM22, TIMM23B, TIMM29, TIMM44, TIMM50, TIMM8A, TIMM8B, TIMM9, TIMMDC1, TIMP1, TIMP3, TINAGL1, TINCR, TINF2, TIPARP, TIPE1, TIPE3, TIPIN, TIPRL, TIRAP,
TJAP1, TJP1, TJP2, TJP3, TK1, TK2, TKFC, TKT, TKTL1, TLCD1, TLCD2, TLCD3A, TLCD3B, TLCD4, TLCD4-RWDD3, TLCD5, TLDC2, TLE1, TLE2, TLE3, TLE4, TLE5, TLE6, TLK1, TLK2,
TLL1, TLL2, TLN1, TLN2, TLNRD1, TLR1, TLR10, TLR2, TLR3, TLR5, TLR6, TLX2, TM2D1, TM2D2, TM2D3, TM4SF5, TM6SF1, TM6SF2, TM7SF2, TM7SF3, TM9SF1, TM9SF2, TM9SF3, TM9SF4, TMA16,
TMA7, TMBIM1, TMBIM4, TMBIM6, TMC1, TMC4, TMC5, TMC6, TMC8, TMCC1, TMCC2, TMCC3, TMCO1, TMCO4, TMCO6, TMED1, TMED10, TMED2, TMED3, TMED4, TMED5, TMED6, TMED7, TMED8, TMED9,
TMEFF2, TMEM101, TMEM102, TMEM106A, TMEM106B, TMEM106C, TMEM107, TMEM11, TMEM115, TMEM116, TMEM117, TMEM119, TMEM120A, TMEM120B, TMEM121, TMEM123, TMEM125, TMEM126A, TMEM126B, TMEM127, TMEM128, TMEM129, TMEM130, TMEM131, TMEM131L,
TMEM132A, TMEM132B, TMEM132E, TMEM134, TMEM135, TMEM138, TMEM139, TMEM140, TMEM141, TMEM143, TMEM144, TMEM147, TMEM14A, TMEM14B, TMEM14C, TMEM14EP, TMEM150A, TMEM154, TMEM156, TMEM158, TMEM160, TMEM161A, TMEM161B, TMEM164, TMEM165,
TMEM167A, TMEM167B, TMEM168, TMEM169, TMEM170A, TMEM170B, TMEM175, TMEM176A, TMEM176B, TMEM177, TMEM178B, TMEM179B, TMEM18, TMEM181, TMEM182, TMEM183A, TMEM184A, TMEM184B, TMEM184C, TMEM185A, TMEM185B, TMEM186, TMEM187, TMEM190, TMEM192,
TMEM198, TMEM200A, TMEM200B, TMEM200C, TMEM201, TMEM202, TMEM203, TMEM204, TMEM205, TMEM208, TMEM209, TMEM214, TMEM215, TMEM216, TMEM217, TMEM218, TMEM219, TMEM222, TMEM223, TMEM229B, TMEM230, TMEM231, TMEM232, TMEM233, TMEM234,
TMEM237, TMEM238, TMEM242, TMEM243, TMEM244, TMEM245, TMEM248, TMEM25, TMEM250, TMEM254, TMEM255B, TMEM256, TMEM256-PLSCR3, TMEM258, TMEM259, TMEM26, TMEM260, TMEM263, TMEM266, TMEM267, TMEM268, TMEM272, TMEM273, TMEM275, TMEM278,
TMEM33, TMEM35B, TMEM38A, TMEM38B, TMEM39A, TMEM39B, TMEM41A, TMEM41B, TMEM42, TMEM43, TMEM44, TMEM45A, TMEM50A, TMEM50B, TMEM52, TMEM53, TMEM54, TMEM59, TMEM59L, TMEM60, TMEM62, TMEM63A, TMEM63B, TMEM63C, TMEM64,
TMEM65, TMEM67, TMEM68, TMEM69, TMEM70, TMEM71, TMEM79, TMEM80, TMEM86A, TMEM87A, TMEM87B, TMEM88, TMEM8B, TMEM9, TMEM91, TMEM92, TMEM94, TMEM97, TMEM98, TMEM9B, TMF1, TMIE, TMIGD2, TMOD1, TMOD2,
TMOD3, TMPO, TMPPE, TMPRSS11E, TMPRSS12, TMPRSS15, TMPRSS2, TMPRSS3, TMPRSS6, TMPRSS7, TMSB10, TMSB4X, TMSB4Y, TMT1A, TMTC1, TMTC2, TMTC3, TMTC4, TMUB1, TMUB2, TMX1, TMX2, TMX3, TMX4, TNC,
TNF, TNFAIP1, TNFAIP2, TNFAIP3, TNFAIP8, TNFRSF10A, TNFRSF10B, TNFRSF10D, TNFRSF11A, TNFRSF13B, TNFRSF14, TNFRSF18, TNFRSF19, TNFRSF1A, TNFRSF1B, TNFRSF21, TNFRSF25, TNFRSF4, TNFRSF6B, TNFRSF8, TNFRSF9, TNFSF10, TNFSF11, TNFSF12, TNFSF13B,
TNFSF14, TNFSF15, TNFSF4, TNFSF8, TNFSF9, TNIK, TNIP1, TNIP2, TNIP3, TNK1, TNK2, TNKS, TNKS2, TNMD, TNNC1, TNNC2, TNNI3, TNNI3K, TNNT1, TNNT3, TNPO1, TNPO2, TNPO3, TNRC18, TNRC6A,
TNRC6B, TNRC6C, TNS1, TNS2, TNS3, TNS4, TNXB, TOB1, TOB2, TOE1, TOGARAM1, TOGARAM2, TOLLIP, TOM1, TOM1L1, TOM1L2, TOMM20, TOMM20L, TOMM22, TOMM34, TOMM40, TOMM40L, TOMM5, TOMM6, TOMM7,
TOMM70, TONSL, TOP1, TOP1MT, TOP2A, TOP2B, TOP3A, TOP3B, TOP6BL, TOPBP1, TOPORS, TOR1A, TOR1AIP1, TOR1AIP2, TOR1B, TOR2A, TOR3A, TOX, TOX2, TOX4, TP53, TP53BP1, TP53BP2, TP53I11, TP53I13,
TP53I3, TP53INP1, TP53INP2, TP53RK, TP53TG5, TP63, TPBG, TPCN1, TPCN2, TPD52, TPD52L1, TPD52L2, TPGS1, TPGS2, TPH1, TPI1, TPK1, TPM1, TPM2, TPM3, TPM4, TPMT, TPO, TPP1, TPP2,
TPPP3, TPR, TPRA1, TPRG1, TPRG1L, TPRKB, TPRN, TPRX1, TPST1, TPST2, TPT1, TPX2, TRA2A, TRA2B, TRABD, TRABD2A, TRABD2B, TRAC, TRADD, TRAF1, TRAF2, TRAF3, TRAF3IP2, TRAF3IP3, TRAF4,
TRAF5, TRAF6, TRAF7, TRAFD1, TRAIP, TRAJ1, TRAJ10, TRAJ11, TRAJ12, TRAJ13, TRAJ14, TRAJ16, TRAJ17, TRAJ18, TRAJ19, TRAJ20, TRAJ21, TRAJ22, TRAJ25, TRAJ26, TRAJ27, TRAJ28, TRAJ32, TRAJ34, TRAJ36,
TRAJ37, TRAJ39, TRAJ42, TRAJ53, TRAJ6, TRAJ7, TRAJ9, TRAK1, TRAK2, TRAM1, TRAM2, TRANK1, TRAP1, TRAPPC1, TRAPPC10, TRAPPC11, TRAPPC12, TRAPPC13, TRAPPC14, TRAPPC2, TRAPPC2B, TRAPPC2L, TRAPPC3, TRAPPC4, TRAPPC5,
TRAPPC6A, TRAPPC6B, TRAPPC8, TRAPPC9, TRAT1, TRAV13-1, TRAV13-2, TRAV14DV4, TRAV16, TRAV17, TRAV18, TRAV2, TRAV20, TRAV22, TRAV24, TRAV25, TRAV3, TRAV39, TRAV6, TRAV8-3, TRAV8-6, TRBC1, TRBC2, TRBJ2-2, TRBJ2-2P,
TRBJ2-3, TRBJ2-4, TRBJ2-5, TRBJ2-6, TRBJ2-7, TRBV12-5, TRBV13, TRBV2, TRBV24-1, TRBV25-1, TRBV27, TRBV30, TRBV5-1, TRBV5-5, TRBV5-6, TRDC, TRDMT1, TRDV1, TREML2, TRERF1, TREX1, TREX2, TRGV1, TRGV2, TRH,
TRHDE, TRIAP1, TRIB1, TRIB2, TRIB3, TRIM11, TRIM13, TRIM14, TRIM15, TRIM16L, TRIM17, TRIM2, TRIM21, TRIM22, TRIM23, TRIM24, TRIM25, TRIM26, TRIM27, TRIM28, TRIM29, TRIM3, TRIM32, TRIM33, TRIM34,
TRIM35, TRIM36, TRIM37, TRIM38, TRIM39, TRIM4, TRIM40, TRIM41, TRIM44, TRIM45, TRIM46, TRIM47, TRIM5, TRIM52, TRIM55, TRIM56, TRIM59, TRIM6, TRIM6-TRIM34, TRIM61, TRIM62, TRIM65, TRIM66, TRIM67, TRIM68,
TRIM69, TRIM7, TRIM8, TRIM9, TRIO, TRIOBP, TRIP10, TRIP11, TRIP12, TRIP13, TRIP4, TRIP6, TRIQK, TRIR, TRIT1, TRMO, TRMT1, TRMT10A, TRMT10B, TRMT10C, TRMT11, TRMT112, TRMT13, TRMT1L, TRMT2A,
TRMT2B, TRMT44, TRMT5, TRMT6, TRMT61A, TRMT61B, TRMT9B, TRMU, TRNAU1AP, TRNP1, TRNT1, TROAP, TRPC1, TRPC3, TRPC4AP, TRPC5OS, TRPC6, TRPM2, TRPM4, TRPM7, TRPS1, TRPT1, TRPV1, TRPV2, TRPV3,
TRRAP, TRUB1, TRUB2, TSACC, TSC1, TSC2, TSC22D1, TSC22D2, TSC22D3, TSC22D4, TSEN15, TSEN2, TSEN34, TSEN54, TSFM, TSG101, TSGA10, TSHR, TSHZ1, TSHZ2, TSKS, TSKU, TSLIG1, TSLIG2, TSLIG3A,
TSLIG3B, TSLIG3C, TSLP, TSN, TSNARE1, TSNAX, TSNAX-DISC1, TSNAXIP1, TSPAN1, TSPAN10, TSPAN12, TSPAN13, TSPAN14, TSPAN16, TSPAN17, TSPAN18, TSPAN19, TSPAN2, TSPAN3, TSPAN31, TSPAN32, TSPAN33, TSPAN4, TSPAN5, TSPAN8,
TSPAN9, TSPO, TSPOAP1, TSPYL1, TSPYL2, TSPYL5, TSR1, TSR2, TSR3, TSSC4, TSSK3, TSSK4, TSSK6, TST, TSTD1, TSTD2, TSTD3P, TTBK1, TTBK2, TTC1, TTC12, TTC13, TTC14, TTC16, TTC17,
TTC19, TTC21A, TTC21B, TTC22, TTC23, TTC23L, TTC24, TTC27, TTC28, TTC29, TTC3, TTC31, TTC32, TTC33, TTC34, TTC38, TTC39A, TTC39B, TTC39C, TTC4, TTC5, TTC7A, TTC7B, TTC8, TTC9,
TTC9B, TTC9C, TTF1, TTF2, TTI1, TTI2, TTK, TTL, TTLL1, TTLL10, TTLL11, TTLL12, TTLL13, TTLL3, TTLL4, TTLL5, TTLL7, TTLL8, TTLL9, TTN, TTPAL, TTYH1, TTYH2, TTYH3, TUB,
TUBA1A, TUBA1B, TUBA1C, TUBA3E, TUBA4A, TUBA4B, TUBA8, TUBB, TUBB2A, TUBB2B, TUBB3, TUBB4A, TUBB4B, TUBB6, TUBD1, TUBE1, TUBG1, TUBG2, TUBGCP2, TUBGCP3, TUBGCP4, TUBGCP5, TUBGCP6, TUFM, TUFT1,
TULP2, TULP3, TULP4, TUNAR, TUSC2, TUSC3, TUT1, TUT4, TUT7, TVP23A, TVP23B, TWF1, TWF2, TWIST1, TWIST2, TWNK, TWSG1, TXK, TXLNA, TXLNB, TXLNG, TXN, TXN2, TXNDC11, TXNDC12,
TXNDC15, TXNDC16, TXNDC17, TXNDC5, TXNDC9, TXNIP, TXNL1, TXNL4A, TXNL4B, TXNRD1, TXNRD2, TYK2, TYMP, TYMS, TYRO3, TYSND1, TYW1, TYW1B, TYW2, TYW3, TYW5, TZMP1, U2AF1L4, U2AF2, U2SURP,
UACA, UAP1, UAP1L1, UBA1, UBA2, UBA3, UBA5, UBA52, UBA6, UBA7, UBAC1, UBAC2, UBALD1, UBALD2, UBAP1, UBAP1L, UBAP2, UBAP2L, UBASH3A, UBASH3B, UBB, UBC, UBE2A, UBE2B, UBE2C,
UBE2D1, UBE2D2, UBE2D3, UBE2D4, UBE2E1, UBE2E2, UBE2E3, UBE2F, UBE2F-SCLY, UBE2G1, UBE2G2, UBE2H, UBE2I, UBE2J1, UBE2J2, UBE2K, UBE2L3, UBE2L5, UBE2L6, UBE2M, UBE2N, UBE2O, UBE2Q1, UBE2Q2, UBE2R2,
UBE2S, UBE2T, UBE2V1, UBE2V2, UBE2W, UBE2Z, UBE3A, UBE3B, UBE3C, UBE3D, UBE4A, UBE4B, UBFD1, UBIAD1, UBL3, UBL4A, UBL5, UBL7, UBLCP1, UBN1, UBN2, UBOX5, UBP1, UBQLN1, UBQLN2,
UBQLN4, UBR1, UBR2, UBR3, UBR4, UBR5, UBR7, UBTD1, UBTD2, UBTF, UBXN1, UBXN10, UBXN11, UBXN2A, UBXN2B, UBXN4, UBXN6, UBXN7, UBXN8, UCHL3, UCHL5, UCK1, UCK2, UCKL1, UCP1,
UCP2, UCP3, UEVLD, UFC1, UFD1, UFL1, UFM1, UFSP1, UFSP2, UGCG, UGDH, UGGT1, UGP2, UGT1A6, UGT2A3, UGT2B17, UHMK1, UHRF1, UHRF2, UIMC1, ULBP1, ULBP2, ULK1, ULK2, ULK3,
ULK4, UMAD1, UMODL1, UMPS, UNC119, UNC119B, UNC13B, UNC13D, UNC45A, UNC50, UNC5B, UNC5C, UNC79, UNC93B1, UNG, UNK, UNKL, UPF1, UPF2, UPF3A, UPF3B, UPK2, UPK3A, UPP1, UPP2,
UPRT, UQCC1, UQCC2, UQCC3, UQCC4, UQCC5, UQCC6, UQCR10, UQCR11, UQCRB, UQCRC1, UQCRC2, UQCRH, UQCRQ, URB1, URB2, URGCP, URGCP-MRPS24, URI1, URM1, UROD, UROS, USB1, USE1, USF1,
USF2, USF3, USH1C, USH1G, USHBP1, USO1, USP1, USP10, USP11, USP12, USP13, USP14, USP15, USP16, USP18, USP19, USP2, USP20, USP21, USP22, USP24, USP25, USP27X, USP28, USP3,
USP30, USP31, USP32, USP33, USP34, USP35, USP36, USP37, USP38, USP39, USP4, USP40, USP42, USP43, USP44, USP45, USP46, USP47, USP48, USP49, USP5, USP51, USP53, USP54, USP6,
USP6NL, USP7, USP8, USP9X, USP9Y, USPL1, UST, UTP11, UTP14A, UTP15, UTP18, UTP20, UTP23, UTP25, UTP3, UTP4, UTP6, UTRN, UTS2B, UVRAG, UVSSA, UXS1, UXT, VAC14, VAMP1,
VAMP2, VAMP3, VAMP4, VAMP5, VAMP7, VAMP8, VANGL1, VAPA, VAPB, VARS1, VARS2, VASH1, VASH2, VASN, VASP, VAT1, VAT1L, VAV1, VAV2, VAV3, VBP1, VCAM1, VCAN, VCF1, VCF2,
VCL, VCP, VCPIP1, VCPKMT, VDAC1, VDAC2, VDAC3, VDR, VEGFA, VEGFB, VEGFC, VENTX, VEPH1, VEZF1, VEZT, VGF, VGLL2, VGLL3, VGLL4, VHL, VIL1, VILL, VIM, VIP, VIPAS39,
VIPR1, VIPR2, VIRMA, VKORC1, VKORC1L1, VMA12, VMA21, VMA22, VMAC, VMP1, VN1R1, VNN3P, VOPP1, VPS11, VPS13A, VPS13B, VPS13C, VPS13D, VPS16, VPS18, VPS25, VPS26A, VPS26B, VPS26C, VPS28,
VPS29, VPS33A, VPS33B, VPS35, VPS35L, VPS36, VPS37A, VPS37B, VPS37C, VPS37D, VPS39, VPS41, VPS45, VPS4A, VPS4B, VPS50, VPS51, VPS52, VPS53, VPS54, VPS72, VPS8, VPS9D1, VRK1, VRK2,
VRK3, VRTN, VSIG1, VSIG10, VSIG10L, VSIG4, VSIG8, VSIR, VSTM1, VSTM2A, VTA1, VTI1A, VTI1B, VTN, VWA1, VWA2, VWA3A, VWA3B, VWA5A, VWA5B1, VWA5B2, VWA7, VWA8, VWCE, VWDE,
VXN, WAC, WAPL, WARS1, WARS2, WAS, WASF1, WASF2, WASHC2C, WASHC3, WASHC4, WASHC5, WASL, WBP1, WBP11, WBP1L, WBP2, WBP2NL, WBP4, WDCP, WDFY1, WDFY2, WDFY3, WDFY4, WDHD1,
WDPCP, WDR1, WDR11, WDR12, WDR13, WDR17, WDR18, WDR19, WDR20, WDR24, WDR25, WDR26, WDR27, WDR3, WDR31, WDR33, WDR35, WDR36, WDR37, WDR38, WDR4, WDR41, WDR43, WDR44, WDR45,
WDR45B, WDR46, WDR47, WDR48, WDR5, WDR53, WDR54, WDR55, WDR59, WDR5B, WDR6, WDR62, WDR7, WDR70, WDR72, WDR73, WDR74, WDR75, WDR76, WDR77, WDR81, WDR82, WDR83, WDR83OS, WDR86,
WDR87, WDR89, WDR90, WDR91, WDR93, WDR97, WDSUB1, WDTC1, WEE1, WFDC1, WFDC12, WFDC13, WFDC2, WFDC3, WFDC5, WFIKKN2, WFS1, WHAMM, WHR1, WHRN, WIF1, WIPF1, WIPF2, WIPI1, WIPI2,
WIZ, WNK1, WNK2, WNK3, WNK4, WNT1, WNT10A, WNT10B, WNT11, WNT2B, WNT3, WNT4, WNT5A, WNT5B, WNT7A, WNT7B, WNT9B, WRAP53, WRAP73, WRN, WRNIP1, WSB1, WSB2, WSCD1, WSCD2,
WTAP, WWC1, WWC2, WWC3, WWOX, WWP1, WWP2, WWTR1, XAB2, XAF1, XBP1, XCL1, XIAP, XIRP1, XKR5, XKR6, XKR9, XPA, XPC, XPNPEP1, XPNPEP2, XPNPEP3, XPO1, XPO4, XPO5,
XPO6, XPO7, XPOT, XPR1, XRCC1, XRCC2, XRCC3, XRCC4, XRCC5, XRCC6, XRN1, XRN2, XRRA1, XTBD1, XXYLT1, XYLB, XYLT1, XYLT2, YAE1, YAF2, YAP1, YARS1, YARS2, YBEY, YBX1,
YBX2, YBX3, YDJC, YEATS2, YES1, YIF1A, YIF1B, YIPF1, YIPF2, YIPF3, YIPF4, YIPF5, YIPF6, YIPF7, YJEFN3, YJU2, YJU2B, YKT6, YLPM1, YME1L1, YOD1, YPEL1, YPEL2, YPEL3, YPEL4,
YPEL5, YRDC, YTHDC1, YTHDC2, YTHDF1, YTHDF2, YTHDF3, YWHAB, YWHAE, YWHAG, YWHAH, YWHAQ, YWHAZ, YY1, YY1AP1, ZACN, ZAP70, ZAR1L, ZBBX, ZBED1, ZBED11, ZBED2, ZBED3, ZBED4, ZBED5,
ZBED6, ZBED8, ZBED8L, ZBP1, ZBTB1, ZBTB10, ZBTB11, ZBTB12, ZBTB14, ZBTB16, ZBTB17, ZBTB18, ZBTB2, ZBTB20, ZBTB21, ZBTB22, ZBTB24, ZBTB25, ZBTB26, ZBTB3, ZBTB32, ZBTB33, ZBTB34, ZBTB35, ZBTB37,
ZBTB38, ZBTB39, ZBTB4, ZBTB40, ZBTB41, ZBTB42, ZBTB43, ZBTB44, ZBTB45, ZBTB46, ZBTB48, ZBTB49, ZBTB5, ZBTB6, ZBTB7A, ZBTB7B, ZBTB7C, ZBTB9, ZC2HC1A, ZC2HC1C, ZC3H10, ZC3H11A, ZC3H11D, ZC3H12A, ZC3H12C,
ZC3H12D, ZC3H13, ZC3H14, ZC3H15, ZC3H18, ZC3H3, ZC3H4, ZC3H6, ZC3H7A, ZC3H7B, ZC3H8, ZC3HAV1, ZC3HAV1L, ZC3HC1, ZC4H2, ZCCHC10, ZCCHC17, ZCCHC18, ZCCHC2, ZCCHC24, ZCCHC4, ZCCHC7, ZCCHC8, ZCCHC9, ZCRB1,
ZCWPW1, ZCWPW2, ZDBF2, ZDHHC1, ZDHHC11, ZDHHC12, ZDHHC13, ZDHHC14, ZDHHC15, ZDHHC16, ZDHHC17, ZDHHC18, ZDHHC19, ZDHHC2, ZDHHC20, ZDHHC21, ZDHHC22, ZDHHC23, ZDHHC24, ZDHHC3, ZDHHC4, ZDHHC5, ZDHHC6, ZDHHC7, ZDHHC8,
ZDHHC9, ZEB1, ZEB2, ZER1, ZFAND1, ZFAND2A, ZFAND2B, ZFAND3, ZFAND4, ZFAND5, ZFAND6, ZFAT, ZFC3H1, ZFHX2, ZFHX4, ZFP1, ZFP14, ZFP2, ZFP28, ZFP3, ZFP30, ZFP36, ZFP36L1, ZFP37, ZFP41,
ZFP62, ZFP64, ZFP69, ZFP69B, ZFP82, ZFP90, ZFP91, ZFP91-CNTF, ZFPL1, ZFPM2, ZFR, ZFR2, ZFTA, ZFTRAF1, ZFX, ZFYVE1, ZFYVE16, ZFYVE19, ZFYVE21, ZFYVE26, ZFYVE27, ZFYVE28, ZFYVE9, ZGPAT, ZGRF1,
ZHX1, ZHX1-C8orf76, ZHX2, ZHX3, ZIC1, ZIC2, ZIK1, ZKSCAN1, ZKSCAN2, ZKSCAN3, ZKSCAN4, ZKSCAN5, ZKSCAN7, ZKSCAN8, ZMAT1, ZMAT2, ZMAT3, ZMAT4, ZMAT5, ZMIZ1, ZMIZ2, ZMPSTE24, ZMYM1, ZMYM2, ZMYM3,
ZMYM4, ZMYM5, ZMYM6, ZMYND11, ZMYND12, ZMYND15, ZMYND19, ZMYND8, ZNF10, ZNF100, ZNF101, ZNF106, ZNF107, ZNF114, ZNF117, ZNF12, ZNF121, ZNF124, ZNF132, ZNF133, ZNF134, ZNF135, ZNF136, ZNF138, ZNF14,
ZNF140, ZNF141, ZNF142, ZNF143, ZNF146, ZNF148, ZNF154, ZNF155, ZNF16, ZNF160, ZNF165, ZNF169, ZNF17, ZNF174, ZNF175, ZNF177, ZNF18, ZNF180, ZNF181, ZNF182, ZNF184, ZNF185, ZNF189, ZNF19, ZNF195,
ZNF197, ZNF2, ZNF20, ZNF200, ZNF202, ZNF207, ZNF211, ZNF212, ZNF213, ZNF215, ZNF217, ZNF219, ZNF221, ZNF222, ZNF223, ZNF224, ZNF225, ZNF226, ZNF227, ZNF229, ZNF23, ZNF230, ZNF232, ZNF233, ZNF234,
ZNF235, ZNF236, ZNF239, ZNF24, ZNF248, ZNF25, ZNF250, ZNF251, ZNF253, ZNF254, ZNF256, ZNF257, ZNF26, ZNF260, ZNF263, ZNF264, ZNF266, ZNF267, ZNF268, ZNF273, ZNF274, ZNF275, ZNF276, ZNF277, ZNF28,
ZNF280B, ZNF280C, ZNF280D, ZNF281, ZNF282, ZNF283, ZNF284, ZNF285, ZNF286A, ZNF286B, ZNF287, ZNF292, ZNF3, ZNF30, ZNF302, ZNF304, ZNF311, ZNF316, ZNF317, ZNF318, ZNF319, ZNF32, ZNF320, ZNF321P, ZNF322,
ZNF324, ZNF324B, ZNF326, ZNF329, ZNF331, ZNF333, ZNF334, ZNF335, ZNF337, ZNF33A, ZNF33B, ZNF34, ZNF341, ZNF343, ZNF345, ZNF346, ZNF347, ZNF35, ZNF350, ZNF354A, ZNF354B, ZNF354C, ZNF358, ZNF362, ZNF365,
ZNF367, ZNF37A, ZNF382, ZNF383, ZNF384, ZNF385B, ZNF385D, ZNF391, ZNF394, ZNF395, ZNF396, ZNF397, ZNF398, ZNF404, ZNF407, ZNF408, ZNF41, ZNF410, ZNF414, ZNF415, ZNF416, ZNF417, ZNF419, ZNF420, ZNF423,
ZNF425, ZNF426, ZNF428, ZNF429, ZNF43, ZNF430, ZNF431, ZNF432, ZNF436, ZNF438, ZNF439, ZNF44, ZNF440, ZNF441, ZNF442, ZNF443, ZNF444, ZNF445, ZNF446, ZNF449, ZNF45, ZNF451, ZNF460, ZNF461, ZNF462,
ZNF470, ZNF473, ZNF48, ZNF480, ZNF483, ZNF484, ZNF485, ZNF486, ZNF487, ZNF488, ZNF490, ZNF491, ZNF492, ZNF493, ZNF496, ZNF497, ZNF500, ZNF501, ZNF502, ZNF503, ZNF506, ZNF507, ZNF510, ZNF511, ZNF511-PRAP1,
ZNF512, ZNF513, ZNF514, ZNF516, ZNF517, ZNF518A, ZNF518B, ZNF521, ZNF524, ZNF525, ZNF526, ZNF527, ZNF528, ZNF529, ZNF530, ZNF532, ZNF536, ZNF540, ZNF541, ZNF543, ZNF544, ZNF546, ZNF547, ZNF548, ZNF549,
ZNF550, ZNF551, ZNF552, ZNF554, ZNF555, ZNF557, ZNF558, ZNF559, ZNF561, ZNF562, ZNF563, ZNF564, ZNF565, ZNF566, ZNF567, ZNF568, ZNF569, ZNF57, ZNF570, ZNF571, ZNF572, ZNF573, ZNF574, ZNF575, ZNF576,
ZNF577, ZNF578, ZNF579, ZNF580, ZNF581, ZNF582, ZNF583, ZNF584, ZNF585A, ZNF585B, ZNF586, ZNF587, ZNF587B, ZNF589, ZNF592, ZNF593, ZNF594, ZNF596, ZNF597, ZNF598, ZNF599, ZNF600, ZNF605, ZNF606, ZNF607,
ZNF609, ZNF610, ZNF611, ZNF613, ZNF614, ZNF615, ZNF616, ZNF619, ZNF620, ZNF621, ZNF622, ZNF623, ZNF624, ZNF626, ZNF627, ZNF628, ZNF629, ZNF630, ZNF638, ZNF639, ZNF641, ZNF644, ZNF646, ZNF649, ZNF652,
ZNF653, ZNF654, ZNF655, ZNF66, ZNF662, ZNF664, ZNF665, ZNF667, ZNF668, ZNF669, ZNF670, ZNF670-ZNF695, ZNF671, ZNF672, ZNF674, ZNF675, ZNF677, ZNF678, ZNF680, ZNF682, ZNF684, ZNF687, ZNF688, ZNF689, ZNF69,
ZNF691, ZNF692, ZNF696, ZNF697, ZNF699, ZNF7, ZNF70, ZNF700, ZNF701, ZNF703, ZNF704, ZNF706, ZNF707, ZNF708, ZNF709, ZNF71, ZNF710, ZNF711, ZNF713, ZNF714, ZNF718, ZNF721, ZNF723, ZNF724, ZNF726,
ZNF732, ZNF736, ZNF737, ZNF738, ZNF74, ZNF740, ZNF746, ZNF747, ZNF749, ZNF750, ZNF75A, ZNF75D, ZNF76, ZNF761, ZNF763, ZNF764, ZNF765, ZNF766, ZNF768, ZNF77, ZNF770, ZNF771, ZNF772, ZNF773, ZNF774,
ZNF775, ZNF776, ZNF777, ZNF778, ZNF780A, ZNF780B, ZNF781, ZNF782, ZNF783, ZNF784, ZNF785, ZNF786, ZNF787, ZNF788P, ZNF789, ZNF79, ZNF790, ZNF791, ZNF792, ZNF793, ZNF799, ZNF8, ZNF800, ZNF804A, ZNF804B,
ZNF805, ZNF808, ZNF81, ZNF813, ZNF814, ZNF816, ZNF821, ZNF823, ZNF827, ZNF829, ZNF83, ZNF830, ZNF831, ZNF835, ZNF836, ZNF837, ZNF839, ZNF84, ZNF841, ZNF843, ZNF844, ZNF845, ZNF846, ZNF85, ZNF850,
ZNF852, ZNF853, ZNF860, ZNF862, ZNF865, ZNF875, ZNF878, ZNF879, ZNF880, ZNF888, ZNF891, ZNF90, ZNF91, ZNF92, ZNF93, ZNFX1, ZNG1A, ZNHIT1, ZNHIT2, ZNHIT3, ZNHIT6, ZNRD2, ZNRF1, ZNRF2, ZNRF3,
ZPBP, ZPBP2, ZPR1, ZRANB2, ZRANB3, ZRSR2, ZSCAN10, ZSCAN12, ZSCAN16, ZSCAN18, ZSCAN2, ZSCAN20, ZSCAN21, ZSCAN22, ZSCAN23, ZSCAN25, ZSCAN26, ZSCAN29, ZSCAN30, ZSCAN31, ZSCAN32, ZSCAN5A, ZSCAN9, ZSWIM1, ZSWIM3,
ZSWIM4, ZSWIM5, ZSWIM6, ZSWIM7, ZSWIM8, ZSWIM9, ZUP1, ZW10, ZWILCH, ZWINT, ZXDC, ZYG11B, ZYX, ZZEF1, ZZZ3
